Organism: Mus musculus
Source: Alliance of Genome Resources disease annotations
Evidence codes: IEA electronic annotation

Associated genes (1):
- Cox14 (cytochrome c oxidase assembly protein 14): implicated via orthology, IEA based on COX14 (Hsa)

Disease: mitochondrial complex IV deficiency nuclear type 10
A COX deficiency, benign infantile mitochondrial myopathy that has material basis in homozygous mutation in the COX14 gene on chromosome 12q13.12.
Identifier: DOID:0070496
Synonyms: MC4DN10
Parent terms: is a autosomal recessive disease; is a COX deficiency, benign infantile mitochondrial myopathy
